Disease: Neurodegenerative syndrome due to cerebral folate transport deficiency
Species: Homo sapiens
Database: Orphanet rare diseases and associated genes
Identifier: ORPHA:217382
Parent terms: is a Disorder of folate metabolism and transport; is a Neurometabolic disease; is a Genetic neurodegenerative disease; is a Other metabolic disease with epilepsy; is a Rare neurodegenerative disease

Associated genes (1):
- FOLR1 (folate receptor alpha): disease-causing germline mutation(s) (loss of function), PMID:19732866
